Phenotype: Rhegmatogenous retinal detachment
Species: Homo sapiens
Database: Human Phenotype Ontology gene annotations
Description: A type of retinal detachment associated with a full-thickness defect in the retina that allows fluid to pass from the vitreous space into the subretinal space between the sensory retina and the retinal pigment epithelium.
Identifier: HP:0012230
Parent terms: is a Retinal detachment

Genes with this phenotype in their diseases (17):
- ALMS1 (ALMS1 centrosome and basal body associated protein): Severe early-childhood-onset retinal dystrophy (ORPHA:364055, very rare)
- CABP4 (calcium binding protein 4): Severe early-childhood-onset retinal dystrophy (ORPHA:364055, very rare)
- COL2A1 (collagen type II alpha 1 chain): Kniest dysplasia (ORPHA:485, frequent); Stickler syndrome, type I, nonsyndromic ocular (OMIM:609508, 26/38); vitreoretinopathy with phalangeal epiphyseal dysplasia (OMIM:619248)
- COL9A1 (collagen type IX alpha 1 chain): Stickler syndrome, type 4 (OMIM:614134, 3/3)
- CTNNB1 (catenin beta 1): Familial exudative vitreoretinopathy (ORPHA:891, occasional)
- FZD4 (frizzled class receptor 4): Familial exudative vitreoretinopathy (ORPHA:891, occasional)
- KCNJ13 (potassium inwardly rectifying channel subfamily J member 13): Severe early-childhood-onset retinal dystrophy (ORPHA:364055, very rare)
- LCA5 (lebercilin LCA5): Severe early-childhood-onset retinal dystrophy (ORPHA:364055, very rare)
- LRAT (lecithin retinol acyltransferase): Severe early-childhood-onset retinal dystrophy (ORPHA:364055, very rare)
- LRP5 (LDL receptor related protein 5): Familial exudative vitreoretinopathy (ORPHA:891, occasional)
- NDP (norrin cystine knot growth factor NDP): Familial exudative vitreoretinopathy (ORPHA:891, occasional)
- OTX2 (orthodenticle homeobox 2): Severe early-childhood-onset retinal dystrophy (ORPHA:364055, very rare)
- PRPH2 (peripherin 2): Severe early-childhood-onset retinal dystrophy (ORPHA:364055, very rare)
- RPE65 (retinoid isomerohydrolase RPE65): Severe early-childhood-onset retinal dystrophy (ORPHA:364055, very rare)
- SPATA7 (spermatogenesis associated 7): Severe early-childhood-onset retinal dystrophy (ORPHA:364055, very rare)
- TSPAN12 (tetraspanin 12): Familial exudative vitreoretinopathy (ORPHA:891, occasional)
- ZNF408 (zinc finger protein 408): Familial exudative vitreoretinopathy (ORPHA:891, occasional)
